Organism: Xenopus tropicalis
Source: Gene Ontology annotations
Aspect: biological process
Evidence codes: IEA electronic annotation

Genes annotated directly (2):
- p2rx7 (purinergic receptor P2X, ligand gated ion channel, 7): acts upstream of or within, IEA
- p2rx7.2 (P2X purinoceptor 7 gene 2): acts upstream of or within, IEA

GO term: positive regulation of interleukin-1 beta production
Any process that activates or increases the frequency, rate, or extent of interleukin-1 beta production.
Identifier: GO:0032731
Synonyms: positive regulation of IL-1 beta production; up regulation of interleukin-1 beta production; up-regulation of interleukin-1 beta production; upregulation of interleukin-1 beta production
Parent terms: is a regulation of interleukin-1 beta production; is a positive regulation of interleukin-1 production
Regulates: positively regulates interleukin-1 beta production
